Transcription factor: ZNF775 (zinc finger protein 775)
Species: Homo sapiens
Database: ChEA3 tissue library, lymphatic
Content: genes co-expressed with the factor in samples of this tissue

Co-expressed genes (300):
IGHV5-78, NEFM, FGFBP3, TRBV18, IGKV7-3, RP11-113K21.1, COX6B1P5, TRAV38-2DV8, RP11-17P16.2, SPATA32, AMD1P3, CLEC4GP1, RP11-330M2.3, RPL7P17, DPRXP4, MTND5P25, RP11-382D8.3, CTD-2218G20.1, BNIP5, DCLK3, KRT8P23, RP11-769N21.2, TRAJ35, RSL24D1P11, AC069542.1,
NDUFB4P3, FMO8P, RP11-611O2.2, RP11-568G11.5, IGBP1P1, RP11-820K3.4, RPL21P136, RP11-269G24.7, RP11-365D9.1, MARK2P9, RP11-349G13.1, RP11-330L19.2, AL590762.10, ARB2BP, IL1RN, RAD51AP1P1, SNRPCP4, TRBV24-1, RP11-55K22.2, FNDC7, ATP5PBP1, RP11-101B14.4, TRBV7-5, RP11-1060J15.3, SOX8,
FBXO28, RP3-425P12.4, VN1R65P, MTCO3P23, RP3-366N23.4, CTB-179I1.2, OR4D10, RP1-128O3.5, DNAJC19P5, RP11-568K15.2, RP11-173A6.2, RPL12P21, RPS27P16, MTCO3P44, AC073476.1, FCF1P7, COX6CP17, GOLGA2P4, RP4-800M22.2, RP11-101B14.1, RP11-597M17.3, SMR3B, AP1B1P1, AC008759.1, CTD-2613O8.1,
CXorf65, AC125238.2, AOC2, MTND2P19, RP11-326A13.3, QRFP, ANKRD31, FCF1P2, IGKV3D-7, SLC10A2, RP11-662B19.1, CROCCP5, RPL23AP55, AL022345.7, ZPLD1, TRAV8-1, KCNJ9, LRRC72, GUCA1B, CTD-2501B8.1, NT5CP1, PCDHGB9P, TUBB3P1, EREG, RPS15AP16,
B3GNT4, RP11-136I13.2, CR1L, BOLA2P2, RPL13P4, TRAJ2, DDX11L8, DIO1, RP11-677N16.1, AC074338.4, RPL5P30, PLET1, RP11-10D7.5, RP11-330C7.4, HLA-U, ZHX2, IGKV3OR2-268, IGHJ3, RBAK-RBAKDN, MTCO1P4, DPY19L2P5, ALX4, POLHP1, RP11-405L18.4, NT5C1B-RDH14,
RPS3AP12, RP11-541E12.1, ALOX12B, IGHV1OR16-3, CDCA4P1, RP4-744I24.4, VN1R83P, OR5K2, CEACAMP3, ZMYND19P1, BCLAF1P1, C4orf17, OPN1LW, RPL13P6, DYNLL1P2, RP11-292B8.2, MTCO1P6, TRAJ32, RP11-797H7.1, YBX1P8, DDX11L5, CTD-2083E4.5, GAPDHP59, RP11-162G10.1, TACR1,
CD300E, MTND4LP7, TICAM1, FAF2P1, CDR2, RP11-231N9.1, RP11-299J3.6, IGLV3-16, DSC1, ANGPTL7, OR7A5, ILRUN, HSD3BP4, GGA3, ZNF747, TRBJ2-2, TRAV12-1, C15orf62, CTD-2010I16.1, AC007919.19, ANKRD30BP1, TRAJ46, RP11-506B6.7, C7orf25, PDLIM1P4,
LY9, MAGOH3P, MTND5P33, AC079781.7, RP11-170N16.2, RP11-587D21.1, NPM1P26, ELOCP19, AC073072.1, C16orf95, IGKV3-20, HMGB1P20, RP11-1174L13.2, HNRNPA1P35, TRAJ37, NUTM1, GDF5-AS1, RPL23AP23, TRAJ29, CH17-224D4.2, GATAD2B, FAM9A, CXCL5, B4GALT1, DRC3,
PHACTR2P1, ZNF398, HMGB1P44, TNFRSF1B, REDIC1, DHRS13, GJB7, SMIM17, TRAJ21, RPL35AP23, OR2D3, SSX6P, AC011933.2, RP11-317B17.4, IGHV6-1, RP11-479I16.2, ZNF17, CNTN2, TRPV3, AKAP11, PUS10, DEFB132, NT5DC3, FTLP6, CREG1,
TRAV39, MMP19, IGKV6D-21, CCL7, TPM3P7, PFKFB3, YRDCP1, RP11-307O1.1, RP11-478C6.1, AC013444.1, MMP9, EIF3EP2, CD44, BANF1P1, SLC25A6P3, RP11-9M16.3, AC005086.1, PDE4B, COQ10BP2, CLLU1, HECW1, RP11-231P20.6, RPS16P5, NT5CP2, AP001052.1,
CA11, BTBD18, RPL35P3, IL1B, RP11-392O18.2, ZDHHC19, RP11-358L22.2, PDCL3P5, SLC17A7, ZNF433, CXCL1, TXNL4B, PROX2, RIBC1, WI2-1896O14.1, ITGB1BP2, REL, DCAKD, CELA2B, RCVRN, ATP5PBP5, CUZD1, AC005154.8, RP3-425C14.6, RP11-18B3.2,
SMAD3, RP11-467H10.1, AXIN1, ANKRD16, TESK1, PROSER3, MAP6D1, GS1-388B5.3, TEX26, SGSM1, UBE2R2, DUXAP7, ZNF446, QRICH1, BAZ1A, PRDX3P1, RP11-320P11.1, FOXO3B, FPR3, KCTD9P4, CCL28, ZC3H12D, RP11-289A15.1, ZNF580, RPLP2
